Perfluorooctanesulfonic acid
Homo sapiens, DSigDB

Evidence: PubChem bioassay activity

Targets (1):
- ESR1 (estrogen receptor 1): Potency 6.9167 uM; Ratio Potency (uM) 47.1227 uM
